Organism: Mus musculus
Source: MSigDB 2026.2.Mm, Mammalian Phenotype Ontology

Members (6):
- Ccs (copper chaperone for superoxide dismutase)
- Galc (galactosylceramidase)
- Lpin1 (lipin 1)
- Myh6 (myosin, heavy polypeptide 6, cardiac muscle, alpha)
- Tpi1 (triosephosphate isomerase 1)
- Vdr (vitamin D (1,25-dihydroxyvitamin D3) receptor)

Gene set: MP_ABNORMAL_HEART_ENZYME_COENZYME_ACTIVITY
altered ability of any enzyme or their cofactors, to act as catalysts to induce chemical changes in other substances in the heart
Exact source: MP:0014951
